PD233910
Homo sapiens, Probes & Drugs

Targets (6):
- ALDH1A1 (aldehyde dehydrogenase 1 family member A1): biochemical pActivity 4.6
- AMPC: biochemical pActivity 4.45
- IMPA1 (inositol monophosphatase 1): biochemical pActivity 7.9
- MAPT (microtubule associated protein tau): biochemical pActivity 5.4
- NPSR1 (neuropeptide S receptor 1): biochemical pActivity 5.4
- TSHR (thyroid stimulating hormone receptor): biochemical pActivity 6.0
